Organism: Mus musculus
Source: singleCellBase
Tissue: Embryos

Markers, PMID 30959515 (4):
Cer1 Dkk1 Hhex Lefty1

Cell type: Anterior visceral endoderm, Embryos
Papers: The emergent landscape of the Mouse gut endoderm at single-cell resolution
